Organism: Homo sapiens
Source: Gene Ontology annotations
Aspect: biological process
Evidence codes: IDA direct assay; IEA electronic annotation; IMP mutant phenotype; ISS sequence or structural similarity; TAS traceable author statement

Genes annotated directly (8):
- ACTRT1 (actin related protein T1): involved in, IDA PMID:28869610
- CREBBP (CREB binding lysine acetyltransferase): involved in, TAS PMID:11001584
- EFCAB7 (EF-hand calcium binding domain 7): involved in, IEA
- FBXL17 (F-box and leucine rich repeat protein 17): involved in, IMP PMID:27234298
- GLI1 (GLI family zinc finger 1): involved in, TAS PMID:11238441
- IFT81 (intraflagellar transport 81): involved in, IMP PMID:27666822
- OTX2 (orthodenticle homeobox 2): involved in, TAS PMID:15705863
- RAB23 (RAB23, member RAS oncogene family): involved in, IEA

Genes annotated directly: involved in, ISS (4):
- FUZ (fuzzy planar cell polarity protein)
- WDR11 (WD repeat domain 11)
- PTCH1 (patched 1)
- FGFR2 (fibroblast growth factor receptor 2)

Genes annotated directly: involved in, ISS; IEA (4):
GAS1, INTU, RORA, ZIC1

Further genes annotated to more specific terms (67):
- ARMC9 (armadillo repeat containing 9)
- ARRB1 (arrestin beta 1)
- ARRB2 (arrestin beta 2)
- BOC (BOC cell adhesion associated, oncogene regulated)
- BTRC (beta-transducin repeat containing E3 ubiquitin protein ligase)
- CCDC66 (coiled-coil domain containing 66)
- CDK1 (cyclin dependent kinase 1)
- CDON (cell adhesion associated, oncogene regulated)
- CIBAR1 (CBY1 interacting BAR domain containing 1)
- CYP27A1 (cytochrome P450 family 27 subfamily A member 1)
- DCDC2 (doublecortin domain containing 2)
- DLG5 (discs large MAGUK scaffold protein 5)
- DRC4 (dynein regulatory complex subunit 4)
- DYRK2 (dual specificity tyrosine phosphorylation regulated kinase 2)
- EVC (EvC ciliary complex subunit 1)
- GLI3 (GLI family zinc finger 3)
- GLIS2 (GLIS family zinc finger 2)
- GPC3 (glypican 3)
- GPR161 (G protein-coupled receptor 161)
- GRK2 (G protein-coupled receptor kinase 2)
- GSK3B (glycogen synthase kinase 3 beta)
- HERC4 (HECT and RLD domain containing E3 ubiquitin protein ligase 4)
- HHAT (hedgehog acyltransferase)
- HHIP (hedgehog interacting protein)
- HSD11B2 (hydroxysteroid 11-beta dehydrogenase 2)
- IFT122 (intraflagellar transport 122)
- ISL1 (ISL LIM homeobox 1)
- KCTD1 (potassium channel tetramerization domain containing 1)
- KCTD21 (potassium channel tetramerization domain containing 21)
- KCTD6 (potassium channel tetramerization domain containing 6)
- KIF3A (kinesin family member 3A)
- KIF7 (kinesin family member 7)
- MAPK1 (mitogen-activated protein kinase 1)
- MEGF8 (multiple EGF like domains 8)
- MGRN1 (mahogunin ring finger 1)
- MOSMO (modulator of smoothened)
- NCOA2 (nuclear receptor coactivator 2)
- PDCL (phosducin like)
- POR (cytochrome p450 oxidoreductase)
- PRKACA (protein kinase cAMP-activated catalytic subunit alpha)
- PRKAR1A (protein kinase cAMP-dependent type I regulatory subunit alpha)
- PRKCD (protein kinase C delta)
- PTCH2 (patched 2)
- RAB34 (RAB34, member RAS oncogene family)
- RACK1 (receptor for activated C kinase 1)
- RBX1 (ring-box 1)
- SCUBE2 (signal peptide, CUB domain and EGF like domain containing 2)
- SETD7 (SET domain containing 7, histone lysine methyltransferase)
- SFRP1 (secreted frizzled related protein 1)
- SHH (sonic hedgehog signaling molecule)
- SMO (smoothened, frizzled class receptor)
- SMURF1 (SMAD specific E3 ubiquitin protein ligase 1)
- SMURF2 (SMAD specific E3 ubiquitin protein ligase 2)
- STK36 (serine/threonine kinase 36)
- SUFU (SUFU negative regulator of hedgehog signaling)
- TEDC1 (tubulin epsilon and delta complex 1)
- TEDC2 (tubulin epsilon and delta complex 2)
- TMEM216 (transmembrane protein 216)
- TTC23 (tetratricopeptide repeat domain 23)
- TUBD1 (tubulin delta 1)
- TULP3 (TUB like protein 3)
- TXNDC15 (thioredoxin domain containing 15)
- UBR5 (ubiquitin protein ligase E3 component n-recognin 5)
- UCHL5 (ubiquitin C-terminal hydrolase L5)
- ULK3 (unc-51 like kinase 3)
- ULK4 (unc-51 like kinase 4)
- VCP (valosin containing protein)

GO term: regulation of smoothened signaling pathway
Any process that modulates the frequency, rate or extent of smoothened signaling.
Identifier: GO:0008589
Synonyms: regulation of hedgehog signaling pathway; regulation of hh signaling pathway; regulation of smoothened signalling pathway
Parent terms: is a regulation of signal transduction
Regulates: regulates smoothened signaling pathway
Child terms with annotated genes: negative regulation of smoothened signaling pathway (29); positive regulation of smoothened signaling pathway (42); regulation of smoothened signaling pathway involved in dorsal/ventral neural tube patterning (1)
